Curated Gene Ontology annotations of one organism
Evidence codes: ISS sequence or structural similarity

superoxide dismutase activity (molecular function, GO:0004784)
- sodA (Superoxide dismutase [Mn/Fe]): enables, ISS

Organism: Streptococcus mitis
